Organism: Mus musculus
Source: miEAA, miRTarBase mature

microRNAs (4):
- mmu-miR-15a-5p
- mmu-miR-181b-5p
- mmu-miR-7b-5p
- mmu-miR-9-5p

microRNA set: Ak4
